Organism: Homo sapiens
Source: Harmonizome dataset GO Biological Process Annotations 2023
Set type: biological process
Association: gene-biological process associations from curated gene annotations
Measurement: association by literature curation

Genes (14):
METAP1D NAA35 NAA15 NAA11 NAA60 AANAT NAA50 NAA10 METAP1 NAA16 NTMT2 METAP2 PFDN1 NAA20

Set: N-terminal protein amino acid modification
The alteration of the N-terminal amino acid residue in a protein. (Gene Ontology, GO_0031365)
Link: http://amigo.geneontology.org/amigo/term/GO_0031365
